Organism: Homo sapiens
Source: Probes & Drugs

Targets (4):
- ABCC1 (ATP binding cassette subfamily C member 1 (ABCC1 blood group)): biochemical pActivity 4.83
- ABCC2 (ATP binding cassette subfamily C member 2): biochemical pActivity 4.92
- ABCG2 (ATP binding cassette subfamily G member 2 (JR blood group)): biochemical pActivity 5.85
- KRAS (KRas proto-oncogene, GTPase): inhibitor; drug target

Compound: VEDROPREVIR
